polycythemia vera
Caenorhabditis elegans, Alliance of Genome Resources disease annotations

A myeloproliferative neoplasm characterized by erythroid hyperplasia, myeloid leukocytosis, thrombocytosis, and splenomegaly.

Identifier: DOID:8997
Synonyms: ACQUIRED POLYCYTHEMIA VERA; chronic erythremia; erythremia; erythremias; Osler-Vaquez disease; Osler-Vaquez syndrome
Parent terms: is a primary polycythemia; is a leukemia; is a myeloproliferative neoplasm
Evidence codes: IEA electronic annotation

Associated genes (10):
- ced-9 (Apoptosis regulator ced-9): marker via orthology, IEA based on BCL2L1 (Hsa)
- gsr-1 (Glutathione reductase, mitochondrial): marker via orthology, IEA based on GSR (Hsa)
- gst-10 (Glutathione S-transferase P 10;glutathione transferase): implicated via orthology, IEA based on GSTM1 (Hsa)
- gst-23 (Glutathione S-transferase): implicated via orthology, IEA based on GSTM1 (Hsa)
- scav-1 (SCAVenger receptor (CD36 family) related): marker via orthology, IEA based on CD36 (Hsa)
- scav-2 (SCAVenger receptor (CD36 family) related): marker via orthology, IEA based on CD36 (Hsa)
- scav-3 (Sensory neuron membrane protein 2): marker via orthology, IEA based on CD36 (Hsa)
- scav-4 (SCAVenger receptor (CD36 family) related): marker via orthology, IEA based on CD36 (Hsa)
- scav-5 (SCAVenger receptor (CD36 family) related): marker via orthology, IEA based on CD36 (Hsa)
- scav-6 (SCAVenger receptor (CD36 family) related): marker via orthology, IEA based on CD36 (Hsa)
